Organism: Homo sapiens
Source: miEAA, miRWalk GO mature

microRNAs (7):
- hsa-miR-125b-5p
- hsa-miR-212-3p
- hsa-miR-324-5p
- hsa-miR-326
- hsa-miR-331-3p
- hsa-miR-335-5p
- hsa-miR-338-3p

microRNA set: GO0072001 renal system development
